# lysophosphatidic acid binding

Organism: Rattus norvegicus
Source: Gene Ontology annotations
Aspect: molecular function
Evidence codes: IBA biological aspect of ancestor; IDA direct assay; IEA electronic annotation; ISO sequence orthology; ISS sequence or structural similarity

Binding to lysophosphatidic acid (LPA), a phospholipid derivative that acts as a potent mitogen due to its activation of high-affinity G protein-coupled receptors.

Genes annotated directly (8):
- Ppt1 (palmitoyl-protein thioesterase 1): enables, ISO
- Pnpla3 (patatin like domain 3, 1-acylglycerol-3-phosphate O-acyltransferase): enables, IEA; ISO
- Gap43 (growth associated protein 43): enables, IDA PMID:17295609; IBA
- Cln6 (CLN6, transmembrane ER protein): enables, IEA; ISO
- Lpar4 (lysophosphatidic acid receptor 4): enables, ISO
- Lpar1 (lysophosphatidic acid receptor 1): enables, IEA; ISO
- Tpp1 (tripeptidyl peptidase 1): enables, ISS; ISO
- Vil1 (villin 1): enables, ISO

Identifier: GO:0035727
Synonyms: LPA binding
Parent terms: is a phospholipid binding; is a anion binding; is a carbohydrate derivative binding
